mmu-miR-129-1-3p
Mus musculus, DIANA-TarBase v9

Targets supported by HITS-CLIP (4):
- Fat1 (FAT atypical cadherin 1)
- Zkscan1 (zinc finger with KRAB and SCAN domains 1)
- Slc39a11 (solute carrier family 39 (metal ion transporter), member 11)
- Rnf141 (ring finger protein 141)

Targets supported by qCLASH (1):
- Tmem38b (transmembrane protein 38B)
